# clathrin-dependent endocytosis

Organism: Candida albicans SC5314
Source: Gene Ontology annotations
Aspect: biological process
Evidence codes: IBA biological aspect of ancestor; IEA electronic annotation; IMP mutant phenotype

An endocytosis process that begins when material is taken up into clathrin-coated pits, which then pinch off to form clathrin-coated endocytic vesicles.

Genes annotated directly (7):
- APM4 (Apm4p): acts upstream of or within, IMP PMID:30890602 | involved in, IBA
- BZZ1 (Bzz1p): acts upstream of or within, IEA
- CAALFM_C107590CA (uncharacterized protein): acts upstream of or within, IEA | involved in, IBA
- CAALFM_C400590CA (uncharacterized protein): acts upstream of or within, IEA | involved in, IBA
- CLC1 (Clc1p): acts upstream of or within, IEA | involved in, IBA
- FGR32 (Fgr32p): involved in, IBA
- HOF1 (formin-binding protein): acts upstream of or within, IEA

Identifier: GO:0072583
Synonyms: clathrin coated pit-dependent endocytosis; clathrin-mediated endocytosis; CME
Parent terms: is a receptor-mediated endocytosis
Child terms with annotated genes: clathrin coat disassembly (1)
